Organism: Homo sapiens
Source: Harmonizome dataset Pathway Commons Protein-Protein Interactions
Set type: interacting protein
Association: protein-protein associations from low-throughput or high-throughput protein-protein interaction data
Measurement: association by data aggregation

Genes (22):
DNAJC19, TIMM17A, UBC, TIMM21, PASK, HSPA9, SLC25A28, TIMM23, SDHB, GRPEL2, GRPEL1, PICK1, ACTN1, TIMM44, SDHA, PMPCA, NRF1, PMPCB, SLC25A37, TIMM17B, PAM16, TIMM50

Gene list: FXN
frataxin. This nuclear gene encodes a mitochondrial protein which belongs to FRATAXIN family. The protein functions in regulating mitochondrial iron transport and respiration. The expansion of intronic trinucleotide repeat GAA results in Friedreich ataxia. Alternative splicing results in multiple transcript variants. [provided by RefSeq, Jun 2009] (NCBI Entrez Gene Database, 2395)
Link: http://www.ncbi.nlm.nih.gov/gene/2395
